# LIFASTUZUMAB VEDOTIN

Organism: Homo sapiens
Source: Harmonizome dataset DGIdb Drug Targets 2026
Set type: drug
Association: protein-drug associations by data aggregation and curation
Measurement: association by data aggregation

Genes (16):
- SLC34A2 (solute carrier family 34 member 2)
- TUBA1C (tubulin alpha 1c)
- TUBB2B (tubulin beta 2B class IIb)
- TUBA3E (tubulin alpha 3e)
- TUBA3C (tubulin alpha 3c)
- TUBB4A (tubulin beta 4A class IVa)
- TUBA4A (tubulin alpha 4a)
- TUBB3 (tubulin beta 3 class III)
- TUBB6 (tubulin beta 6 class V)
- TUBB8 (tubulin beta 8 class VIII)
- TUBA1B (tubulin alpha 1b)
- TUBB4B (tubulin beta 4B class IVb)
- TUBA1A (tubulin alpha 1a)
- TUBB2A (tubulin beta 2A class IIa)
- TUBB1 (tubulin beta 1 class VI)
- TUBB (tubulin beta class I)

Link: https://dgidb.org/results?searchType=drug&searchTerms=LIFASTUZUMAB VEDOTIN
